Organism: Homo sapiens
Source: Rat Genome Database disease ontology annotations
Evidence codes: EXP inferred from experiment; IAGP association of genotype and phenotype

Genes annotated directly (2):
- ABCC8 (ATP binding cassette subfamily C member 8): IAGP from ClinVar PMID:16613899
- NEU1: EXP from CTD; IAGP from ClinVar; IAGP from OMIM; 8 more

Disease: Neuraminidase Deficiency
Identifier: DOID:9008118
Synonyms: AUTOSOMAL RECESSIVE NEU1-RELATED DISORDERS; glycoprotein neuraminidase deficiencies; glycoprotein neuraminidase deficiency; lipomucopolysaccharidosis; ML I; mucolipidoses type I
Parent terms: is a glycoproteinosis
